Set: ZC3H14
Species: Homo sapiens
Database: Enrichr library BioPlex 2017
Set type: proteins that physically interact with the named protein or belong to its complex
Resource: http://bioplex.hms.harvard.edu/

Genes (17):
- LUC7L (LUC7 like)
- WRAP73 (WD repeat containing, antisense to TP73)
- CAMKV (CaM kinase like vesicle associated)
- LUC7L2 (LUC7 like 2, pre-mRNA splicing factor)
- NKAPD1 (NKAP domain containing 1)
- SARNP (SAP domain containing ribonucleoprotein)
- ZCCHC17 (zinc finger CCHC-type containing 17)
- WSB2 (WD repeat and SOCS box containing 2)
- SNRNP70 (small nuclear ribonucleoprotein U1 subunit 70)
- ZC3H18 (zinc finger CCCH-type containing 18)
- ELAVL2 (ELAV like RNA binding protein 2)
- CLK2 (CDC like kinase 2)
- ARL6IP4 (ARF like GTPase 6 interacting protein 4)
- RALYL (RALY RNA binding protein like)
- SNRPA1 (small nuclear ribonucleoprotein polypeptide A')
- SNIP1 (Smad nuclear interacting protein 1)
- PNN (pinin, desmosome associated protein)
